PSD4
Homo sapiens, Harmonizome dataset Pathway Commons Protein-Protein Interactions

pleckstrin and Sec7 domain containing 4.  (NCBI Entrez Gene Database, 23550)

Link: http://www.ncbi.nlm.nih.gov/gene/23550
Set type: interacting protein
Association: protein-protein associations from low-throughput or high-throughput protein-protein interaction data
Measurement: association by data aggregation

Genes (147):
ACACA, ACACB, ACTB, ALB, ANXA2, ARF6, ARL14, ATXN2L, BAG2, C1QBP, CALM1, CAPZA1, CAPZB, CCT2, CCT3, CCT4, CCT5, CCT6A, CCT7, CCT8, CDC42, CDCA4, DAZAP1, DCD, DDX17,
DDX21, DDX3X, DDX6, DSP, ECH1, EEF1A1, EEF1B2, GRPEL1, H1-4, HCFC1, HCFC2, HNRNPA2B1, HNRNPF, HNRNPH1, HNRNPK, HNRNPL, HNRNPU, HSP90AA1, HSPA1B, HSPA5, HSPA8, HSPA9, HSPD1, IQGAP1, IRS4,
JUN, JUP, KPNB1, KRT1, KRT10, KRT14, KRT16, KRT2, KRT31, KRT32, KRT33B, KRT5, KRT6B, KRT78, KRT81, KRT85, KRT9, LSM12, MAP7, MATR3, MCCC1, MCCC2, MCM5, MKI67, MRPL12,
MRPS27, MTREX, MYL6, NUFIP2, OGT, PABPC1, PC, PCCA, PCCB, PCMT1, PPP2CA, PPP2CB, PPP2R1A, PPP2R1B, PPP2R2B, PPP4C, PRDX1, PRDX3, PRDX4, PRPF40A, PRSS1, R3HCC1, RAN, RBM25, RBM7,
RECQL4, RPL12, RPL14, RPL17, RPL19, RPL21, RPL23, RPL24, RPL30, RPL4, RPL6, RPL7A, RPLP0, RPLP1, RPLP2, RPS11, RPS14, RPS27L, RPS4X, RPS6, RPS8, S100A7, S100A8, S100A9, SERBP1,
SERTAD4, SGO2, SIK2, SKA1, SKA2, SKA3, SMC4, SUGP2, TCP1, TMPO, TRIM28, TUBA1B, TUBB, TUBB4B, TUFM, UBC, USP9X, VIM, YBX1, YWHAE, ZC3HAV1, ZCCHC8
